Organism: Homo sapiens
Source: Enrichr library Enrichr Users Contributed Lists 2020
Set type: gene lists contributed by users
Resource: https://maayanlab.cloud/Enrichr

Genes (325):
ABCA1, ACOD1, ACP5, ADAM8, ADM, ADORA2A, ADORA2B, ANPEP, ANXA2, ANXA2P2, ARHGEF2, ARID5A, ARL5B, ATF4, BANP, BCL10, BCL2L11, BCL3, BIRC2, BIRC3, BRAF, BRD2, BSG, BTG2, C3,
C5AR1, C5AR2, CASP4, CASP5, CCL18, CCL2, CCL22, CCL3, CCL3L1, CCL3L3, CCL5, CCR1, CD14, CD40, CD44, CD47, CD80, CD86, CD9, CDK5R1, CDKN1A, CEACAM1, CEACAM5, CEACAM6, CEACAM7,
CEBPB, CFLAR, CISH, CLEC10A, CLEC4D, CLEC4E, CLIC4, CREM, CSF1, CSF2, CSF2RB, CSF3, CTNNB1, CTSC, CTSZ, CX3CL1, CXCL1, CXCL10, CXCL2, CXCL3, CXCR4, CYBB, DDX5, DNAJB4, DUSP1,
DUSP5, DYRK1A, EBI3, EGLN1, EGR1, EGR2, EIF4E, ENO1, ENTPD1, ERBIN, ERN1, ERO1A, ERRFI1, ETS2, EZR, F10, F3, F7, FABP4, FAS, FOS, FOSB, FOSL1, FZD5, GADD45A,
GDF15, GJA1, GLRX, GNA13, GPR132, GPR84, GTF2B, HAVCR2, HBEGF, HCAR2, HCAR3, HDC, HEXIM1, HIPK1, HIVEP3, HMGA1, HSPA1A, HSPA1B, ICAM1, ICOSLG, ID1, ID2, ID3, IER3, IFIH1,
IFNAR1, IFNB1, IKBKE, IL10, IL10RB, IL11, IL18RAP, IL1A, IL1B, IL1RN, IL23A, IL27, IL33, IL33R, IL36A, IL36R, IL4R, IL6, INHBA, INSIG1, IRAK2, IRF4, ITGA5, ITGAV, ITGAX,
ITGB2, JAG1, JAK2, JUNB, JUND, KDM6B, KLF2, KLF4, KLF6, KRAS, LCP2, LDLR, LGALS3, LIF, LILRA1, LILRA2, LILRA3, LILRA4, LILRA6, LILRB1, LILRB2, LILRB5, LIPG, LITAF, LMNA,
LONP1, LRPAP1, LRRK2, LYN, LYZ, MALT1, MAP2K3, MAP2K4, MAPKAPK2, MBTD1, MCL1, MCOLN2, MDM2, MEFV, MIF, MMP13, MMP14, MMP9, NDRG1, NFATC1, NFE2L2, NFIL3, NFKB1, NFKB2, NFKBIA,
NFKBIB, NFKBID, NFKBIE, NFKBIZ, NLRP3, NOD2, NPFF, NPY, NR4A1, NR4A2, NRP2, ODC1, OLR1, OSM, P2RY2, PAF1, PDE4B, PELI1, PER1, PF4, PF4V1, PGF, PGK1, PIM1, PKM,
PLA2G5, PLAT, PLAUR, POPDC2, POR, PPARD, PPP1R15A, PPP2CA, PRDM1, PROCR, PSEN2, PSG1, PSG3, PSG4, PSG6, PSG7, PSG8, PSG9, PTAFR, PTGES, PTGS2, PTPN22, PTPRJ, RAMP3, RAP1B,
RAP1BL, RARG, RC3H1, RCAN1, RDH8, REL, RELA, RELB, RETN, RFFL, RHOB, RIPK2, RLIM, RUNX1, S100A10, S100A8, SASH1, SDC1, SDC4, SELE, SFN, SKIL, SLC16A3, SLC7A11, SLPI,
SMAD3, SMAD7, SNAI1, SOCS1, SOCS3, SOD2, SPHK1, SPP1, SPRY2, SRC, SRF, STAT3, STAT5A, STK40, STX11, SYK, TANK, TCIM, TET2, TGFB1, TGM2, THBD, THBS1, THBS4, TICAM1,
TLR2, TLR9, TNC, TNF, TNFAIP3, TNFRSF12A, TNFRSF1B, TNFRSF8, TNFRSF9, TNFSF14, TOLLIP, TRAF1, TRAF5, TRAF6, TREM1, TREX1, TSC22D1, VEGFA, YWHAZ, ZBTB17, ZC3H12A, ZC3HAV1, ZFP36, ZNF451, ZYX

Set: Macrophages challenged RB50 p<0.005 and folds change >1.5
